GO term: cellular response to copper ion
Species: Arabidopsis thaliana
Database: Gene Ontology annotations
Description: Any process that results in a change in state or activity of a cell (in terms of movement, secretion, enzyme production, gene expression, etc.) as a result of a copper ion stimulus.
Identifier: GO:0071280
Synonyms: cellular response to copper
Parent terms: is a response to copper ion; is a cellular response to metal ion
Aspect: biological process
Evidence codes: IDA direct assay; IEP expression pattern; IMP mutant phenotype

Genes annotated directly (6):
- AT1G71200 (basic helix-loop-helix (bHLH) DNA-binding superfamily protein): acts upstream of or within, IMP PMID:29114014
- AT2G20760 (Clathrin light chain protein): involved in, IDA PMID:40343946
- CSD1 (copper/zinc superoxide dismutase 1): acts upstream of or within, IEP PMID:21897129
- HAP13 (Clathrin adaptor complexes medium subunit family protein): involved in, IDA PMID:40343946
- HMA5 (heavy metal atpase 5): involved in, IDA PMID:40343946
- PCAP1 (plasma-membrane associated cation-binding protein 1): involved in, IEP PMID:17264065
